autosomal dominant cerebral arteriopathy with subcortical infarcts and leukoencephalopathy 2
Drosophila melanogaster, Alliance of Genome Resources disease annotations

A CADASIL characterized by stroke, transient ischemic attacks, cognitive impairment, dementia, balance impairment, gait disturbance, headaches, and/or seizures associated with early confluent or confluent diffuse white matter hyperintensities that has material basis in heterozygous mutation in the HTRA1 gene on chromosome 10q26.

Identifier: DOID:0111036
Synonyms: autosomal dominant cerebral arteriopathy with subcortical infarcts and leukoencephalopathy type 2; CADASIL 2; CEREBRAL ARTERIOPATHY, AUTOSOMAL DOMINANT, WITH SUBCORTICAL INFARCTS AND LEUKOENCEPHALOPATHY, TYPE 2; CEREBRAL ARTERIOPATHY WITH SUBCORTICAL INFARCTS AND LEUKOENCEPHALOPATHY 2; HTRA1-RELATED AUTOSOMAL DOMINANT CEREBRAL SMALL VESSEL DISEASE
Parent terms: is a autosomal dominant disease; is a CADASIL
Evidence codes: IEA electronic annotation

Associated genes (1):
- HtrA2 (HTRA2-related serine protease): implicated via orthology, IEA based on HTRA1 (Hsa)
